microRNA set: foxg1a
Species: Homo sapiens
Database: miEAA, miRTarBase mature

microRNAs (2):
hsa-miR-200a-3p, hsa-miR-9-5p
